retinitis pigmentosa 43
Homo sapiens, GenCC gene-disease validity submissions

Identifier: MONDO:0013437

Genes (1):
- PDE6A (phosphodiesterase 6A): strong (autosomal recessive, Labcorp Genetics (formerly Invitae)) PMID:7493036 PMID:10393062; definitive (autosomal recessive, G2P); strong (autosomal recessive, PanelApp Australia) PMID:7493036 PMID:17110911
